Organism: Canis lupus familiaris
Source: Gene Ontology annotations
Aspect: molecular function
Evidence codes: IEA electronic annotation

Genes annotated directly (1):
- ENPP2: enables, IEA

GO term: alkylglycerophosphoethanolamine phosphodiesterase activity
Catalysis of the reaction: H2O + 1-alkyl-sn-glycero-3-phosphoethanolamine = ethanolamine + 1-alkyl-sn-glycerol 3-phosphate.
Identifier: GO:0047391
Parent terms: is a phosphoric diester hydrolase activity
